Set: Osteoblast signaling
Species: Homo sapiens
Database: Harmonizome dataset WikiPathways Pathways 2024
Link: https://www.wikipathways.org/pathways/WP322.html
Set type: pathway
Association: protein-pathway associations from curated pathways
Measurement: association by literature curation

Genes (14):
BGLAP, COL1A1, FGF23, IBSP, ITGAV, ITGB3, PDGFB, PDGFRA, PDGFRB, PTH, PTH1R, SLC17A2, TNFRSF11B, TNFSF11
